Set: ceramide metabolic process (GO:0006672)
Species: Caenorhabditis elegans
Database: WormEnrichr library GO Biological Process GeneRIF Predicted zscore
Set type: genes predicted for the term from their co-expression with genes already linked to it

Genes (200):
clec-84, acy-3, ppk-3, Y49E10.16, T21C9.6, ptr-24, bgal-2, kola-5, adah-1, clec-65, nhr-126, sma-6, plc-2, chil-22, par-1, txt-4, dapk-1, nhr-110, gba-4, tps-2, spp-8, H10D12.2, lipl-2, Y39A1A.22, mth-1,
lfe-2, aagr-1, vha-6, ipla-7, T10B5.7, T19D12.2, mak-1, lipl-5, scav-6, cyp-37B1, klo-2, bar-1, F42G2.2, sma-10, C49A9.6, T21H3.1, rskn-2, R10E8.1, R10E8.7, acl-7, kola-2, C50B6.7, gtnt-42, ZK1290.13, cnnm-2,
nhr-8, nspg-9, Y105C5A.24, Y56A3A.2, cpr-6, M04C3.1, tre-4, F42A10.6, clc-23, Y40H7A.10, Y32B12C.5, abt-4, pgp-11, Y51A2D.13, fshr-1, F43C11.7, acy-4, math-26, fat-2, itx-1, C44H9.5, gst-22, kqt-2, pkg-2, clec-1,
lact-2, spl-3, ZC196.5, dct-6, tre-3, klf-1, dec-7, cest-31, C50D2.7, egl-4, D2030.2, clec-160, F46C3.2, ced-1, acd-5, hrg-11.4, Y47G6A.5, C44H9.6, asp-5, sek-4, M02D8.5, cyp-34A9, asm-2, emb-8, fard-1,
pfas-1, itr-1, acl-12, pmt-1, aagr-2, cest-3, ets-4, ipla-1, F09G2.1, gly-19, cyp-35A2, pde-6, F42G2.5, C08F11.13, F28C1.3, rle-1, math-3, hpo-15, mlk-1, C05D2.8, T02C5.1, acs-1, fbxc-5, pgp-3, fbxa-156,
fbxc-4, lgmn-1, R10E8.6, asp-3, fbxa-60, F31F7.1, sptl-1, T04B8.5, asah-1, nhr-130, clec-54, fbxc-2, mab-31, math-24, gei-1, pho-11, pod-2, fbxa-189, tbc-14, dlhd-1, zip-12, F41C6.7, aex-1, rhgf-3, F35C8.5,
trpl-2, btb-17, F47B8.4, F09F7.5, ges-1, F21A3.11, T28F3.8, dhs-2, mnk-1, epg-5, ttm-2, gob-1, smf-3, C52E2.5, pbo-4, smp-2, fat-6, hpo-34, F32B5.6, gba-1, scav-1, eat-17, zipt-2.1, ptr-21, C03A3.2,
K12H4.7, K02C4.5, ndg-4, hpd-1, fbxc-1, PDB1.1, acl-4, mfsd-13.2, lpin-1, tmem-135, hmit-1.3, nhr-5, Y73B6BL.31, F55H12.3, fbxc-3, acs-19, ncr-1, fbxa-26, asah-2, K08F9.1, gon-2, D1054.5, gcp-2.1, ZK1240.2, cest-13
